Gene set: Unilateral Agenesis Of Kidney
Species: Homo sapiens
Database: Harmonizome dataset DisGeNET Gene-Disease Associations
Link: https://www.disgenet.org/browser/0/1/0/C0266294
Set type: disease
Association: gene-disease associations curated from genetic association studies
Measurement: genetic association by data aggregation from genome-wide association and other genetic association studies

Genes (69):
CDK6 ERI1 CEP63 CFH ASPM ALB RET CIT RAPGEF5 CDC42 EGF DHCR7 FRAS1 KIF14 CTU2 PTGS2 TBX1 MCPH1 MFSD2A MBTPS2 UPK3A FOLH1 PYCR2 SON GLI3
DSTYK ANKLE2 IFNG SF3B4 TRAPPC14 NCAPD3 FGFR1 AGTR2 CD59 ENTPD1 SERPINA4 TMCO1 CEP152 CEP135 FREM1 WDR62 PUF60 ANOS1 TAF13 STIL LBR PROKR2 CPAP PHC1 KYNU
SASS6 GATA3 STS COPB2 ACE TNXB ADGRG2 PTPN11 RTTN FUT2 HNF1B FGFR3 BMP4 CTNNB1 CDK5RAP2 KNL1 GREB1L XRCC4 FREM2
